Organism: Mus musculus
Source: TFLink, small- and large-scale evidence

Targets (1):
- Tfap2a (transcription factor AP-2, alpha)

Transcription factor: Klf12 (Kruppel-like transcription factor 12)
